# Selective Tooth Agenesis 3

Organism: Homo sapiens
Source: Rat Genome Database disease ontology annotations
Evidence codes: EXP inferred from experiment; IAGP association of genotype and phenotype

Genes annotated directly (1):
- PAX9 (paired box 9): EXP from CTD; IAGP from ClinVar; IAGP from OMIM; 8 more

Identifier: DOID:9007839
Synonyms: Hypodontia-Oligodontia 3; STHAG3
Parent terms: is a tooth agenesis
